campomelic dysplasia
Xenopus tropicalis, Alliance of Genome Resources disease annotations

An osteochondrodysplasia that has material basis in heterozygous mutation in the SOX9 gene on chromosome 17q24 and that is characterized by congenital shortness and bowing of long tubular bones, especially in the lower extremities, as well as by hypoplastic scapulae, narrow iliac wings, and nonmineralized thoracic pedicles.

Identifier: DOID:0050463
Synonyms: campomelic dwarfism; campomelic dysplasias; campomelic syndrome; campomelic syndromes; camptomelic dysplasia; CMD1
Parent terms: is a autosomal dominant disease; is a osteochondrodysplasia; is a Musculoskeletal Abnormalities
Evidence codes: IEA electronic annotation

Associated genes (1):
- sox9 (SRY-box 9): implicated via orthology, IEA based on SOX9 (Hsa), Sox9 (Mmu), sox9a (Dre)
